Organism: Mus musculus
Source: miEAA, GO Annotations indirect mature

microRNAs (10):
mmu-miR-322-5p, mmu-miR-15a-5p, mmu-miR-16-5p, mmu-miR-712-5p, mmu-miR-503-5p, mmu-miR-15b-5p, mmu-miR-497a-5p, mmu-miR-3059-5p, mmu-miR-1907, mmu-miR-195a-5p

microRNA set: negative regulation of relaxation of muscle (GO:1901078)
